Organism: Drosophila melanogaster
Source: Alliance of Genome Resources curated wild-type expression

Genes expressed here (1):
- gce (germ cell-expressed bHLH-PAS): (adult stage, in situ reporter) PMID:28522854

Structure: fan-shaped body layer 2
Second-most ventral layer of the fan-shaped body.
Identifier: FBbt:00007488
Synonyms: fan shaped body layer 2
Parent terms: is a fan-shaped body layer; part of adult ventral fan-shaped body
